peroxisome biogenesis disorder 11B
Homo sapiens, GenCC gene-disease validity submissions

Identifier: MONDO:0013950

Genes (1):
- PEX13 (peroxisomal biogenesis factor 13): definitive (autosomal recessive, G2P)
